Organism: Rattus norvegicus
Source: Gene Ontology annotations
Aspect: biological process
Evidence codes: IDA direct assay

Genes annotated directly (1):
- Mmp13 (matrix metallopeptidase 13): involved in, IDA PMID:12771515

GO term: positive regulation of pancreatic trypsinogen secretion
Any process that activates or increases the frequency, rate or extent of pancreatic trypsinogen secretion.
Identifier: GO:1904244
Synonyms: positive regulation of pancreatic trypsinogen release; up regulation of pancreatic trypsinogen release; up regulation of pancreatic trypsinogen secretion; up-regulation of pancreatic trypsinogen release; up-regulation of pancreatic trypsinogen secretion; upregulation of pancreatic trypsinogen release
Parent terms: is a positive regulation of protein secretion; is a regulation of pancreatic trypsinogen secretion
Regulates: positively regulates pancreatic trypsinogen secretion
